Organism: Homo sapiens
Source: Probes & Drugs

Targets (10):
- ALDH1A1 (aldehyde dehydrogenase 1 family member A1): biochemical pActivity 5.2
- MAPT (microtubule associated protein tau): biochemical pActivity 5.85
- NFKB1 (nuclear factor kappa B subunit 1): biochemical pActivity 5.38
- NFKB2 (nuclear factor kappa B subunit 2): biochemical pActivity 5.38
- NPC1 (NPC intracellular cholesterol transporter 1): biochemical pActivity 6.35
- NPSR1 (neuropeptide S receptor 1): biochemical pActivity 4.7
- RAB9A (RAB9A, member RAS oncogene family): biochemical pActivity 6.45
- RELA (RELA proto-oncogene, NF-kB subunit): biochemical pActivity 5.38
- S1PR1 (sphingosine-1-phosphate receptor 1): biochemical pActivity 6.07
- SMN1 (survival of motor neuron 1, telomeric): biochemical pActivity 4.9

Compound: PD229978
